Biogenesis of lysosomal organelles complex 2  (BLOC2S)
Homo sapiens, HGNC gene groups

References: PMID:15030569.

Identifier: HGNC group 1038

Members (3):
- HPS3 (HPS3 biogenesis of lysosomal organelles complex 2 subunit 1)
- HPS6 (HPS6 biogenesis of lysosomal organelles complex 2 subunit 3)
- HPS5 (HPS5 biogenesis of lysosomal organelles complex 2 subunit 2)
